Organism: Mus musculus
Source: RegNetwork

Targets (1):
Tlx3

Regulator: Tsc22d4 (Tsc22 domain family, member 4)
